cerebellar ataxia, impaired intellectual development, and dysequilibrium syndrome 1
Danio rerio, Alliance of Genome Resources disease annotations

A cerebellar ataxia, impaired intellectual development, and dysequilibrium syndrome that has material basis in homozygous or compound heterozygous mutation in the VLDLR gene, which encodes the very low density lipoprotein receptor, on chromosome 9p24.2.

Identifier: DOID:0070556
Synonyms: CAMRQ1; CAMRQ syndrome 1; cerebellar ataxia and mental retardation with or without quadrupedal locomotion 1; CEREBELLAR ATAXIA, INTELLECTUAL DISABILITY, AND DYSEQUILIBRIUM SYNDROME 1; cerebellar ataxia, mental retardation, and disequilibrium syndrome 1; cerebellar ataxia, mental retardation, and dysequilibrium syndrome 1
Parent terms: is a cerebellar ataxia, impaired intellectual development, and dysequilibrium syndrome
Evidence codes: IEA electronic annotation

Associated genes (1):
- vldlr (very low density lipoprotein receptor): implicated via orthology, IEA based on VLDLR (Hsa)
